Gene set: UTRN
Species: Homo sapiens
Database: Harmonizome dataset Pathway Commons Protein-Protein Interactions
Description: utrophin. This gene shares both structural and functional similarities with the dystrophin gene. It contains an actin-binding N-terminus, a triple coiled-coil repeat central region, and a C-terminus that consists of protein-protein interaction motifs which interact with dystroglycan protein components. The protein encoded by this gene is located at the neuromuscular synapse and myotendinous junctions, where it participates in post-synaptic membrane maintenance and acetylcholine receptor clustering. Mouse studies suggest that this gene may serve as a functional substitute for the dystrophin gene and therefore, may serve as a potential therapeutic alternative to muscular dystrophy which is caused by mutations in the dystrophin gene. Alternative splicing of the utrophin gene has been described; however, the full-length nature of these variants has not yet been determined. [provided by RefSeq, Jul 2008] (NCBI Entrez Gene Database, 7402)
Link: http://www.ncbi.nlm.nih.gov/gene/7402
Set type: interacting protein
Association: protein-protein associations from low-throughput or high-throughput protein-protein interaction data
Measurement: association by data aggregation

Genes (542):
SURF4, SSR4, LRFN4, IARS1, XPO4, DYNLL1, KRT9, COPB1, RPS10, KRT14, AIMP1, PSMC5, USP21, KBTBD3, COPA, RACK1, AMOTL1, TUBA1B, PTPN13, ANKRD28, TUBA4A, KRT80, AAK1, C1QTNF9, PRKAB2,
DYNC1LI1, TUBB, CCDC138, MTHFD1, DYNC1H1, RPS16, PRPF6, KTN1, ABCA1, ZMPSTE24, THOC2, MARK4, EXOSC10, H4C6, DCD, FUCA1, FAM234A, OFD1, NQO2, ARL1, RPL15, DDR1, FLG2, KIF7, TBK1,
PTPN12, PRKAB1, LAMTOR1, PRKAA2, UBC, PRPF4, DISC1, HNRNPM, PNMA2, DDX21, LATS2, TNIK, ACTL6A, PRKAA1, OPA1, DSC1, TP53BP1, UPF1, FAAH, HNRNPU, RPS14, HNRNPH1, PRMT7, SQSTM1, ILF3,
AZI2, PARD3, COPB2, POTEH, PDIA5, CNTROB, UTP18, PTPN14, GCN1, RPL7, ZNF326, RPS7, RAD50, XRN2, DARS1, SKP1, AMOT, RPS26, TNK2, PPP3CA, NOP2, AHNAK, TNRC6B, CEP85L, PIM1,
CPEB4, LARP1, PIBF1, MARK2, ITGB4, RPS2, ARMC10, GANAB, CKAP4, CASK, CAD, HTATSF1, PPP2CA, ADRA1D, NAT10, IQGAP1, TM9SF1, FLOT2, HSPA5, H2AC13, LONP1, PRKCA, RUVBL1, SCRIB, PIK3CG,
PKM, FASN, PLOD1, PSMC4, RPL7A, RPS6KA3, YWHAG, PSMD3, YBX1, TUBB6, RPS13, SKP2, EPRS1, PPIB, RPL24, TERF2, KRT13, VDAC2, CALCOCO2, MARCHF5, KRT73, HNRNPL, MME, ANAPC5, RPS15A,
NNT, IKBKE, SF3B4, CERT1, HNRNPDL, XPO1, RPL19, RPN2, CSE1L, KLB, DLST, EIF4ENIF1, NDUFA9, C11orf58, SERPINB12, PSMC1, SPTBN1, SACK1F, SRSF11, TMT1A, ULK3, CDC5L, HSPA9, NCK2, CALM1,
ELAVL1, PUM1, GNL3, NUCLEOLIN, MYH9, EGFR, THOC3, AFDN, H1-1, NIP7, EEA1, YWHAE, GOLGB1, PFKP, HNRNPA2B1, HNRNPUL2, BCAP31, CCT7, PRDX1, RPL12, PSMA7, ANXA2, GOPC, RPL30, HNRNPD,
ACTN2, RPL10A, PALS1, ACTA1, CDK5RAP3, PKN2, GAPDH, FER, ANAPC1, KRT10, HSPA1B, MELK, GEMIN5, DAG1, LETM1, MTREX, MYBBP1A, RPS6, CCT6A, IMPDH2, RBMX, SYK, GSK3B, RPS11, PSMD2,
HNRNPA1, ALYREF, IDS, SPTAN1, NONO, RANGAP1, RPL4, ATP12A, NUMA1, SIRT7, CCT3, RPL23, MRPL44, RPS23, KIAA0753, AP2A1, RPL8, XRCC5, RPS9, EIF3A, HNRNPA3, CAMKK2, RPL18, PDPK1, PSMA2,
RPS5, PKP4, SLC16A1, EFTUD2, RPL13A, PCM1, EPPK1, GSK3A, RPS24, PPP2CB, KRT77, TANK, NYNRIN, FUBP3, SNRPB2, LMNA, PPIA, HDAC1, PTBP1, DYNC1LI2, STK10, PCNA, ITGB1BP1, PLEC, TRIM28,
GTF2I, PSMD1, CCT2, NDUFB4, USP48, EIF3F, ARHGEF2, RPS8, TUBB3, SNTB1, STK33, HNRNPK, FLNB, KRT6B, HNRNPR, PSMC3, SIK2, RPS28, RPS19, UBE3C, ACOX1, EIF3C, RPL3, RPS6KA1, RPS18,
RPS27, SRP14, EIF3B, PRKCI, RPS6KA6, PRKCD, HNRNPF, NUCKS1, KRT8, SNRNP200, HSPB1, PKN1, STK4, RRBP1, RBM39, PDHB, YWHAH, STK3, SNRPA1, SERBP1, MARK1, PABPC1, NPM1, NDUFA10, SNRPD2,
HSD17B4, IRAK2, SMC2, ALDH3A2, CLTC, KRT18, KRT7, KIF5B, CEP85, PRKDC, THOC6, XRCC6, DYNC1I2, RPL18A, KIF13B, RPS6KA4, ATP5F1A, PSMA6, MAPK8, THOC5, TUBGCP2, MAP3K11, NHERF1, KIRREL1, ALB,
PRKAG2, LNX2, MPDZ, CEP72, RRP9, HSP90AB1, PUF60, DHX9, ATP5MF, RUVBL2, FOLH1, NAP1L1, CPVL, UBAC2, RPS20, UCHL1, CTNNAL1, TUBB2A, TTN, EIF3I, SDF4, MTDH, PSMC6, ILF2, SMC4,
RPLP0, FBXL16, TPR, SF3A1, HNRNPAB, DMD, JUP, KRT1, DHX15, SNTB2, GLMN, HELZ, PABPC4, PPP2R1A, DDX1, SNTA1, RPS12, UBA52, TUBB4B, MRE11, BEND3, DTNB, RPL14, SYNCRIP, CDK3,
RPL10, APOB, RCN2, TNRC6A, GPRASP1, YWHAQ, DDX5, KRT6A, HSPA8, RPS25, LGALS3BP, PRKAG1, SAV1, SNRNP40, TERF1, UPF3B, YWHAZ, IPO7, QARS, SNRPD3, RPL5, TNPO1, MET, GAK, HEBP1,
KRT5, PMPCA, SF3B1, RPS4X, DLG1, RPL27, CAT, SACK1H, RARS1, SMARCA4, KRT15, SNRPE, PHLPP1, SPR, INPP5D, ZC3H15, USP9X, YWHAB, SF3B3, TUBB8, ALDH18A1, AURKB, SIK3, EIF3E, CLASP2,
NOLC1, HRNR, EIF3L, GOLGA2, NSUN2, SEC16A, AURKA, MIA3, RPS3A, ACTN4, CPSF6, ALG13, DNAJC10, DNAJB12, SFPQ, AGRN, KRT17, RAP2B, RANBP2, RPSA, CSNK2A1, RBM8A, KRT19, IRAG1, DLAT,
RPS3, DSG1, THOC1, CAMK2D, PRPF8, DRP2, RPL11, PGM5, RPL17, AIMP2, PATJ, KRT2, USP20, RPN1, EEF1D, LARS1, SUB1, SF3B2, CCNT1, RPL13, HDAC6, KARS1, DST, CUL7, ACOT8,
PSMD12, BMP2K, KRT16, PRMT1, PPP2R2A, ARG1, MOB1A, UBE2D1, EEF1A1, COL8A1, STXBP4, MATR3, SNX27, FAHD1, FECH, EEF1G, DSP, MARK3, RBBP7, RBM45, IGF2BP2, TNK1, MAPK14, HNRNPUL1, CAMK2G,
HSP90AA1, NCK1, PSMC2, CLEC4M, TUBA1C, RPL23A, GPRC5A, DCAF7, PRPF19, KIFBP, MRPS25, PPP6R3, MVP, DTNA, HNRNPC, UNK, RPL31
